Organism: Homo sapiens
Source: GenCC gene-disease validity submissions

Genes (1):
- NDUFAF4 (NADH:ubiquinone oxidoreductase complex assembly factor 4): strong (autosomal recessive, Labcorp Genetics (formerly Invitae)) PMID:18179882 PMID:22200994; strong (autosomal recessive, PanelApp Australia) PMID:18179882 PMID:28853723

Disease: mitochondrial complex I deficiency, nuclear type 15
Identifier: MONDO:0032620
